# corneal edema

Organism: Rattus norvegicus
Source: Alliance of Genome Resources disease annotations
Evidence codes: IEA electronic annotation

An excessive amount of fluid in the cornea due to damage of the epithelium or endothelium causing decreased visual acuity.

Associated genes (1):
- Il1a (interleukin 1 alpha): marker via orthology, IEA based on IL1A (Hsa)

Identifier: DOID:11030
Synonyms: corneal edemas; corneal oedema
Parent terms: is a corneal disease
